Organism: Homo sapiens
Source: miEAA, miRTarBase mature

microRNAs (52):
hsa-let-7a-5p, hsa-let-7b-5p, hsa-let-7c-5p, hsa-let-7d-5p, hsa-let-7e-5p, hsa-let-7f-5p, hsa-let-7g-5p, hsa-let-7i-5p, hsa-miR-106a-5p, hsa-miR-106b-5p, hsa-miR-142-3p, hsa-miR-17-5p, hsa-miR-190a-3p, hsa-miR-1910-3p, hsa-miR-200c-3p, hsa-miR-20a-5p, hsa-miR-20b-5p, hsa-miR-2682-5p, hsa-miR-340-5p, hsa-miR-34a-5p, hsa-miR-34b-5p, hsa-miR-34c-5p, hsa-miR-3668, hsa-miR-3924, hsa-miR-3927-3p,
hsa-miR-4255, hsa-miR-4272, hsa-miR-4330, hsa-miR-4458, hsa-miR-449a, hsa-miR-449b-5p, hsa-miR-449c-5p, hsa-miR-4500, hsa-miR-4650-3p, hsa-miR-4670-3p, hsa-miR-4695-3p, hsa-miR-4714-3p, hsa-miR-4732-5p, hsa-miR-519d-3p, hsa-miR-526b-3p, hsa-miR-548ao-5p, hsa-miR-548ax, hsa-miR-5585-5p, hsa-miR-6511a-5p, hsa-miR-6808-5p, hsa-miR-6831-5p, hsa-miR-6832-5p, hsa-miR-6893-5p, hsa-miR-7852-3p, hsa-miR-93-5p,
hsa-miR-940, hsa-miR-98-5p

microRNA set: MFSD8
